# GOBP_HOMOLOGOUS_RECOMBINATION

Organism: Mus musculus
Source: MSigDB 2026.2.Mm, GO biological process

homologous recombination

Members (74):
Prdm9 Rnf212b Sycp3 Brme1 Cenps Mlh1 Rnf212 Hfm1 Dmc1 Topbp1 Uchl3 Swsap1 Sycp1 Mnd1 Firrm Slx4 Top2a Rmi1 Ercc4 Majin Morc2b Rad50 Tex19.1 Brca2 Ubr2
Zcwpw1 Syce3 Rbbp8 Mcmdc2 Fancd2 Ankle1 Ube2b Terb1 Cntd1 Tex11 Hdac10 Fancm Rad51ap1 Ccnb1ip1 Chtf18 4930447C04Rik Eme2 Meiob Spo11 Terb2 Rad51 Rad54b Hsf2bp 1700028K03Rik Shoc1
Cep63 Top6bl Top2b Psmc3ip Msh5 Rad51d Rad51c Rad54l Trip13 Zswim7 Mus81 Eme1 Mre11a Redic1 Ankrd31 Bard1 Spidr Nbn Endod1 Brca1 Brip1 Fignl1 Cenpx Msh4

Exact source: GO:0035825
